GUGAUAU
Homo sapiens, miEAA, miRBase Seed family mature

microRNAs (4):
hsa-miR-3689e hsa-miR-3689f hsa-miR-3689a-5p hsa-miR-3689b-5p
